# Natural killer cell, Blood vessel

Organism: Homo sapiens
Source: CellMarker 2.0
Tissue: Blood vessel
Condition: normal

Marker genes (5):
- NKG7 (natural killer cell granule protein 7): experiment (PMID 32678909)
- IRF8 (interferon regulatory factor 8): experiment (PMID 32678909)
- NCAM1 (neural cell adhesion molecule 1): reported as CD56; experiment (PMID 35257272)
- FCGR3A (Fc gamma receptor IIIa): reported as CD16; experiment (PMID 35257272)
- GZMA (granzyme A): experiment (PMID 32678909)

Cell Ontology: CL:0000623
Papers: Single-cell RNA sequencing reveals the cellular heterogeneity of aneurysmal infrarenal abdominal aorta. Cardiovascular research 2020 (PMID 32678909) | Progressive Depletion of B and T Lymphocytes in Patients with Ataxia Telangiectasia: Results of the Italian Primary Immunodeficiency Network. Journal of clinical immunology 2022 (PMID 35257272)
